# nuclear receptor-mediated signaling pathway

Organism: Macaca mulatta
Source: Gene Ontology annotations
Aspect: biological process
Evidence codes: IEA electronic annotation

The series of molecular signals initiated by a signaling molecule binding to an intracellular receptor of the nuclear receptor protein family, and ending with regulation of a downstream cellular process, e.g. transcription.

Genes annotated directly (3):
- PPARA (peroxisome proliferator activated receptor alpha): involved in, IEA
- PPARD (peroxisome proliferator activated receptor delta): involved in, IEA
- PPARG (peroxisome proliferator activated receptor gamma): involved in, IEA

Further genes annotated to more specific terms (59):
- ACTN4 (actinin alpha 4)
- ALOXE3 (arachidonate lipoxygenase 3)
- AR (androgen receptor)
- C1H1orf116 (chromosome 1 C1orf116 homolog)
- CALCOCO1 (calcium binding and coiled-coil domain 1)
- CCDC62 (coiled-coil domain containing 62)
- CST11 (cystatin 11)
- DDX17 (DEAD-box helicase 17)
- DDX5 (DEAD-box helicase 5)
- ESR1 (estrogen receptor 1)
- ESR2 (estrogen receptor 2)
- ESRRA (estrogen related receptor alpha)
- ESRRB (estrogen related receptor beta)
- ESRRG (estrogen related receptor gamma)
- FAM120B (family with sequence similarity 120 member B)
- GPER1 (G protein-coupled estrogen receptor 1)
- KDM3A (lysine demethylase 3A)
- KDM4C (lysine demethylase 4C)
- LOC722315 (mammaglobin-B)
- MED1 (mediator complex subunit 1)
- NCOA1 (nuclear receptor coactivator 1)
- NCOA3 (nuclear receptor coactivator 3)
- NEDD4 (NEDD4 E3 ubiquitin protein ligase)
- NKX3-1 (NK3 homeobox 1)
- NR1H4 (nuclear receptor subfamily 1 group H member 4)
- NR2E3 (nuclear receptor subfamily 2 group E member 3)
- NR3C1 (nuclear receptor subfamily 3 group C member 1)
- NR3C2 (nuclear receptor subfamily 3 group C member 2)
- PADI2 (peptidyl arginine deiminase 2)
- PAQR7 (progestin and adipoQ receptor family member 7)
- PAQR8 (progestin and adipoQ receptor family member 8)
- PARK7 (Parkinsonism associated deglycase)
- PDK3 (pyruvate dehydrogenase kinase 3)
- PGR (progesterone receptor)
- PHB1 (prohibitin 1)
- POU4F2 (POU class 4 homeobox 2)
- PPARGC1B (PPARG coactivator 1 beta)
- PTF1A (pancreas associated transcription factor 1a)
- RARA (retinoic acid receptor alpha)
- RARB (retinoic acid receptor beta)
- RARG (retinoic acid receptor gamma)
- RHOXF1 (Rhox homeobox family member 1)
- RWDD1 (RWD domain containing 1)
- RXRA (retinoid X receptor alpha)
- RXRB (retinoid X receptor beta)
- RXRG (retinoid X receptor gamma)
- SAFB (scaffold attachment factor B)
- SNW1 (SNW domain containing 1)
- SRC (SRC proto-oncogene, non-receptor tyrosine kinase)
- THRA (thyroid hormone receptor alpha)
- THRB (thyroid hormone receptor beta)
- TMF1 (TATA element modulatory factor 1)
- TRIP4 (thyroid hormone receptor interactor 4)
- UBE3A (ubiquitin protein ligase E3A)
- UBR5 (ubiquitin protein ligase E3 component n-recognin 5)
- VDR (vitamin D receptor)
- WBP2 (WW domain binding protein 2)
- ZDHHC7 (zinc finger DHHC-type palmitoyltransferase 7)
- ZMIZ1 (zinc finger MIZ-type containing 1)

Identifier: GO:0141193
Synonyms: nuclear receptor signaling pathway
Parent terms: is a intracellular receptor signaling pathway
Child terms with annotated genes: thyroid hormone receptor signaling pathway (3); nuclear receptor-mediated steroid hormone signaling pathway (47); peroxisome proliferator activated receptor signaling pathway (7); nuclear receptor-mediated bile acid signaling pathway (2); retinoic acid receptor signaling pathway (15); vitamin D receptor signaling pathway (2)
